Organism: Drosophila melanogaster
Source: Alliance of Genome Resources curated wild-type expression

Genes expressed here (4):
- fd3F (forkhead domain 3F): (embryonic stage 12, RNA in situ) PMID:21283833; (embryonic stage 14, RNA in situ) PMID:21283833; 1 more
- iav (inactive): (third instar larval stage, in situ reporter) PMID:21931740
- nompC (no mechanoreceptor potential C): (larval stage, in situ reporter) PMID:20696376; (third instar larval stage, in situ reporter) PMID:21931740
- Root (Rootletin): (late embryonic stage, immunohistochemistry) PMID:26483560

Structure: abdominal vch2 neuron
Neuron of abdominal ventral monoscolopidial chordotonal organ vch2. Fasciculates in branch c of the segmental nerve, SNc (Campos-Ortega and Hartenstein, 1997).
Identifier: FBbt:00007257
Synonyms: vchB neuron
Parent terms: is a abdominal vch neuron; is a vch2 neuron
